get complex
Homo sapiens, Harmonizome dataset COMPARTMENTS Text-mining Protein Localization Evidence Scores

A multisubunit complex involved in ER/Golgi trafficking (Golgi to ER Traffic). In yeast, includes Get1p, Get2p and Get3p proteins. (Gene Ontology, GO_0043529)

Set type: cellular component
Association: protein-cellular component associations from automated text-mining of biomedical literature
Measurement: association by text-mining

Genes (12):
GET3, SCFD1, KDELR1, SEC13, ELF3, KIF5B, DCTN2, LMAN1, MGAT5, DNAJB1, DCTN1, LAMP1
